Organism: Homo sapiens
Source: MSigDB 2026.2.Hs, Human Phenotype Ontology

Members (6):
APP, PSEN1, PSEN2, SORL1, TOMM40, TREM2

Gene list: HP_FINGER_AGNOSIA
Finger agnosia. The examiner identified the inability to name, move, or touch specific fingers. []
Exact source: HP:0010525
